PC(20:3(5Z,8Z,11Z)/22:1(13Z))
Homo sapiens, Harmonizome dataset HMDB Metabolites of Enzymes

Link: http://www.hmdb.ca/metabolites/HMDB08382
Set type: metabolite
Association: protein-metabolite associations by manual literature curation
Measurement: association by literature curation

Genes (77):
- PLA2G1B (phospholipase A2 group IB)
- ATP8A1 (ATPase phospholipid transporting 8A1)
- ARFGAP1 (ARF GTPase activating protein 1)
- PLA2G12A (phospholipase A2 group XIIA)
- PLD1 (phospholipase D1)
- PLA2G4C (phospholipase A2 group IVC)
- ATP10B (ATPase phospholipid transporting 10B (putative))
- PLA2G2D (phospholipase A2 group IID)
- PLA2G2F (phospholipase A2 group IIF)
- PLD3 (phospholipase D family member 3)
- ATP11B (ATPase phospholipid transporting 11B (putative))
- PLTP (phospholipid transfer protein)
- APOA5 (apolipoprotein A5)
- ATP10D (ATPase phospholipid transporting 10D (putative))
- SCGB1A1 (secretoglobin family 1A member 1)
- PLA2G15 (phospholipase A2 group XV)
- PITPNM1 (phosphatidylinositol transfer protein membrane associated 1)
- PLA2G4E (phospholipase A2 group IVE)
- ATP8B4 (ATPase phospholipid transporting 8B4 (putative))
- PLA2G5 (phospholipase A2 group V)
- PLB1 (phospholipase B1)
- ATP11C (ATPase phospholipid transporting 11C (ATP11C blood group))
- LPCAT2 (lysophosphatidylcholine acyltransferase 2)
- PLSCR2 (phospholipid scramblase 2)
- PEBP1 (phosphatidylethanolamine binding protein 1)
- PLSCR3 (phospholipid scramblase 3)
- PCYT1A (phosphate cytidylyltransferase 1A, choline)
- PLA2G6 (phospholipase A2 group VI)
- CLC (Charcot-Leyden crystal galectin)
- PEMT (phosphatidylethanolamine N-methyltransferase)
- PLA2G4A (phospholipase A2 group IVA)
- PLA2G10 (phospholipase A2 group X)
- PLA2G3 (phospholipase A2 group III)
- PTDSS1 (phosphatidylserine synthase 1)
- LPCAT1 (lysophosphatidylcholine acyltransferase 1)
- ATP8B3 (ATPase phospholipid transporting 8B3)
- ATP11A (ATPase phospholipid transporting 11A)
- PITPNB (phosphatidylinositol transfer protein beta)
- PLD4 (phospholipase D family member 4)
- ATP10A (ATPase phospholipid transporting 10A (putative))
- ATP9A (ATPase phospholipid transporting 9A)
- PLA2G12B (phospholipase A2 group XIIB)
- PEBP4 (phosphatidylethanolamine binding protein 4)
- PLSCR4 (phospholipid scramblase 4)
- PLCD3 (phospholipase C delta 3)
- ABCB4 (ATP binding cassette subfamily B member 4)
- PLD2 (phospholipase D2)
- PLSCR5 (phospholipid scramblase family member 5)
- PLA2G4D (phospholipase A2 group IVD)
- PCYT1B (phosphate cytidylyltransferase 1B, choline)
- LRAT (lecithin retinol acyltransferase)
- ATP8A2 (ATPase phospholipid transporting 8A2)
- MOGAT2 (monoacylglycerol O-acyltransferase 2)
- PLD6 (phospholipase D family member 6)
- PLA2G2A (phospholipase A2 group IIA)
- PNPLA6 (patatin like domain 6, lysophospholipase)
- CEPT1 (choline/ethanolamine phosphotransferase 1)
- ATP8B2 (ATPase phospholipid transporting 8B2)
- ATP8B1 (ATPase phospholipid transporting 8B1)
- BDH1 (3-hydroxybutyrate dehydrogenase 1)
- LCAT (lecithin-cholesterol acyltransferase)
- SGMS2 (sphingomyelin synthase 2)
- PITPNM2 (phosphatidylinositol transfer protein membrane associated 2)
- CHPT1 (choline phosphotransferase 1)
- PITPNA (phosphatidylinositol transfer protein alpha)
- LYPLA2 (lysophospholipase 2)
- LYPLA1 (lysophospholipase 1)
- SGMS1 (sphingomyelin synthase 1)
- LPCAT3 (lysophosphatidylcholine acyltransferase 3)
- PLA2G2C (phospholipase A2 group IIC)
- PLA2G4F (phospholipase A2 group IVF)
- PITPNM3 (PITPNM family member 3)
- PLA2G2E (phospholipase A2 group IIE)
- CHKA (choline kinase alpha)
- PLSCR1 (phospholipid scramblase 1)
- PCTP (phosphatidylcholine transfer protein)
- PLA2G4B (phospholipase A2 group IVB)
